# Stk40

Organism: Mus musculus
Source: miEAA, NPInter mature

microRNAs (9):
mmu-miR-294-3p, mmu-miR-693-3p, mmu-miR-6240, mmu-miR-423-3p, mmu-miR-185-5p, mmu-miR-3473a, mmu-miR-882, mmu-miR-483-3p, mmu-miR-31-3p
